Organism: Drosophila melanogaster
Source: Alliance of Genome Resources curated wild-type expression

Genes expressed here (3):
- Burs (Bursicon): (wandering third instar larval stage, immunohistochemistry) PMID:20807433
- Cbp53E (Calbindin 53E): (third instar larval stage, immunohistochemistry) PMID:26167908
- Octbeta1R (Octopamine beta1 receptor): (larval stage, in situ reporter) PMID:22553037

Structure: type III bouton
Bouton that displays medium size presynaptic swellings. In the larva, these boutons contain an insulin-like peptide.
Identifier: FBbt:00005841
Parent terms: is a NMJ bouton
